Gene list: membrane part
Species: Homo sapiens
Database: Harmonizome dataset LOCATE Curated Protein Localization Annotations
Description: Any constituent part of a membrane, a double layer of lipid molecules that encloses all cells, and, in eukaryotes, many organelles; may be a single or double lipid bilayer; also includes associated proteins. (Gene Ontology, GO_0044425)
Link: http://locate.imb.uq.edu.au/searchpages/HumanGO:0044425.shtml
Set type: cellular component
Association: protein-cellular component associations from low-throughput or high-throughput protein localization assays
Measurement: association by data aggregation

Genes (47):
UPK3A, CD44, MOG, GUCY2C, SLC16A1, KCND2, KCNJ15, ICAM2, KATNAL2, IL6R, CHRM3, SLCO1B1, SLC7A10, CD58, MAP4K2, TSC2, KCNJ10, STXBP2, PKD1, SLC5A1, M6PR, AJAP1, ABCC6, ZKSCAN8P1, EGFR,
SLC4A4, HEPH, KCNJ4, ATP5F1B, CDH5, SLC10A1, AQP4, HTR1A, PDXDC1, SCNN1A, SLC14A2, SLC30A5, CDH2, CDH1, SLC12A2, AQP3, APP, SLC34A2, SLC38A4, SLC15A1, NGFR, SLC22A2
